# regulation of microvillus assembly

Organism: Rattus norvegicus
Source: Gene Ontology annotations
Aspect: biological process
Evidence codes: IBA biological aspect of ancestor; IMP mutant phenotype; ISO sequence orthology; ISS sequence or structural similarity

A process that modulates the formation of a microvillus.

Genes annotated directly (4):
- Hnf4a (hepatocyte nuclear factor 4, alpha): involved in, IMP PMID:17178913
- Fscn1 (fascin actin-bundling protein 1): involved in, ISS; ISO
- Podxl (podocalyxin-like): involved in, ISS; IBA; ISO
- Atp8b1 (ATPase phospholipid transporting 8B1): involved in, ISO

Further genes annotated to more specific terms (6):
- Rap1gap (Rap1 GTPase-activating protein)
- Rapgef6 (Rap guanine nucleotide exchange factor 6)
- Rapgef2 (Rap guanine nucleotide exchange factor 2)
- Stk26 (serine/threonine kinase 26)
- Rap2a (RAP2A, member of RAS oncogene family)
- Tnik (TRAF2 and NCK interacting kinase)

Identifier: GO:0032534
Parent terms: is a regulation of microvillus organization; is a regulation of plasma membrane bounded cell projection assembly
Regulates: regulates microvillus assembly
Child terms with annotated genes: negative regulation of microvillus assembly (1); positive regulation of microvillus assembly (5)
